# carbohydrate catabolic process

Organism: Drosophila melanogaster
Source: Gene Ontology annotations
Aspect: biological process
Evidence codes: IDA direct assay; IEA electronic annotation

The chemical reactions and pathways resulting in the breakdown of carbohydrates, any of a group of organic compounds based of the general formula Cx(H2O)y.

Genes annotated directly (2):
- Amy-p (Amylase proximal): involved in, IDA PMID:37513201
- CG9701 (uncharacterized protein): involved in, IEA

Further genes annotated to more specific terms (67):
- Galt (Galactose-1-phosphate uridylyltransferase)
- Sodh2 (Sorbitol dehydrogenase 2)
- Pfk (Phosphofructokinase)
- CG31548 (uncharacterized protein)
- Pgi (Phosphoglucose isomerase)
- PyK (Pyruvate kinase)
- CG6650 (uncharacterized protein)
- CG17010 (uncharacterized protein)
- Pgk (Phosphoglycerate kinase)
- CG11249 (uncharacterized protein)
- Atg9 (Autophagy-related 9)
- Tpi (Triose phosphate isomerase)
- CG9010 (uncharacterized protein)
- Atg17 (Autophagy-related 17)
- Gapdh1 (Glyceraldehyde 3 phosphate dehydrogenase 1)
- CG31549 (uncharacterized protein)
- CG13334 (uncharacterized protein)
- Hex-C (Hexokinase C)
- CG3609 (uncharacterized protein)
- PhKgamma (Phosphorylase kinase gamma)
- Atg6 (Autophagy-related 6)
- CG3597 (uncharacterized protein)
- CG9485 (uncharacterized protein)
- CG7059 (uncharacterized protein)
- CG9961 (uncharacterized protein)
- Gapdh2 (Glyceraldehyde 3 phosphate dehydrogenase 2)
- Treh (Trehalase)
- CG3699 (uncharacterized protein)
- Atg5 (Autophagy-related 5)
- Gale (UDP-galactose 4'-epimerase)
- Atg1 (Autophagy-related 1)
- CG31546 (uncharacterized protein)
- Atg16 (Autophagy-related 16)
- CG12229 (uncharacterized protein)
- Ald2 (Aldolase 2)
- Sodh1 (Sorbitol dehydrogenase 1)
- CG13280 (uncharacterized protein)
- CG13369 (uncharacterized protein)
- Pgm1 (Phosphoglucose mutase 1)
- Atg12 (Autophagy-related 12)
- Atg10 (Autophagy-related 10)
- CG12171 (uncharacterized protein)
- Atg18a (Autophagy-related 18a)
- Atg18b (Autophagy-related 18b)
- Ldh (Lactate dehydrogenase)
- CG11975 (uncharacterized protein)
- CG7069 (uncharacterized protein)
- Hex-A (Hexokinase A)
- CG32444 (uncharacterized protein)
- Pglym87 (Phosphoglyceromutase 87)
- Hex-t2 (Hexokinase testis 2)
- Gpdh1 (Glycerol-3-phosphate dehydrogenase 1)
- Gal (beta galactosidase)
- Atg2 (Autophagy-related 2)
- CG10467 (uncharacterized protein)
- Atg3 (Autophagy-related 3)
- Gk1 (Glycerol kinase 1)
- Eno (Enolase)
- Galk (Galactokinase)
- Ald1 (Aldolase 1)
- Glyp (Glycogen phosphorylase)
- Mpi (Mannose phosphate isomerase)
- CG2964 (uncharacterized protein)
- Pglym78 (Phosphoglyceromutase 78)
- Gk2 (Glycerol kinase 2)
- Ect3 (Ectoderm-expressed 3)
- CG7362 (uncharacterized protein)

Identifier: GO:0016052
Synonyms: carbohydrate breakdown; carbohydrate catabolism; carbohydrate degradation; catabolic carbohydrate metabolic process; catabolic carbohydrate metabolism
Parent terms: is a carbohydrate metabolic process; is a catabolic process
Child terms with annotated genes: polysaccharide catabolic process (16); glycolytic process (28); oligosaccharide catabolic process (1); alditol catabolic process (4); monosaccharide catabolic process (37)
